Organism: Caenorhabditis elegans
Source: WormBase anatomy annotations

Genes expressed here (7):
- egl-18 (Putative transcription factor egl-18): WBPaper00004833
- elt-6 (Transcription factor elt-6): WBPaper00040986; WBPaper00004833
- hcp-3 (Histone H3-like centromeric protein hcp-3): uncertain, WBPaper00005281
- hlh-2 (Helix-loop-helix protein hlh-2): WBPaper00002826
- nhr-2 (Nuclear hormone receptor family member nhr-2): uncertain, WBPaper00002779
- pes-1 (Forkhead box protein pes-1): WBPaper00001926
- pha-4 (Defective pharyngeal development protein 4): WBPaper00040986; WBPaper00031983

Genes expressed here: WBPaper00040986 (18):
attf-4, C25D7.10, cdc-5L, ceh-21, ceh-41, dhhc-10, die-1, dsl-1, egl-27, fkh-4, lin-26, myrf-2, pbrm-1, R144.3, ref-2, saeg-2, sup-37, zip-8

Structure: ABalpaaaa
embryonic cell
Identifier: WBbt:0006198
Parent terms: is a embryonic cell
